Visceral endoderm cell, Embryo
Mus musculus, CellMarker 2.0

Cell Ontology: CL:2000075
Papers: Resolving early mesoderm diversification through single-cell expression profiling. Nature 2016 (PMID 27383781)
Tissue: Embryo
Condition: normal

Marker genes (2):
- Amn (amnionless): single-cell sequencing (PMID 27383781)
- Cubn (cubilin): single-cell sequencing (PMID 27383781)
